# dorsal aorta morphogenesis

Organism: Danio rerio
Source: ZFIN single-gene phenotypes, by affected structure or process
Aspect: biological process

The process in which the anatomical structures of the dorsal aorta are generated and organized. The dorsal aorta is a blood vessel in a single-pass circulatory system that carries oxygenated blood from the gills to the rest of the body. In a single-pass circulatory system blood passes once through the heart to supply the body once.

Genes whose perturbation gives this phenotype (4):
- amotl2a (angiomotin like 2a): (decreased process quality) y1Tg + MO1-amotl2a ZDB-PUB-140513-22; (decreased process quality) s843Tg; sd2Tg + MO1-amotl2a ZDB-PUB-140513-22
- amotl2b (angiomotin like 2b): (decreased process quality) y1Tg + MO1-amotl2b + MO2-amotl2b + MO3-amotl2b ZDB-PUB-140513-22; (decreased process quality) s843Tg; sd2Tg + MO1-amotl2b + MO2-amotl2b + MO3-amotl2b ZDB-PUB-140513-22
- col4a1 (collagen, type IV, alpha 1): (decreased process quality) col4a1<st93/st93>; y1Tg ZDB-PUB-161204-3; (decreased process quality) y1Tg + MO1-col4a1 ZDB-PUB-161204-3
- gata2a (GATA binding protein 2a): (disrupted) gata2a<um27/um27>; la116Tg ZDB-PUB-111011-4

Identifier: GO:0035912
Parent terms: is a aorta morphogenesis; part of dorsal aorta development
